Curated Gene Ontology annotations of one organism
Evidence codes: ISS sequence or structural similarity

acetylcholinesterase activity (molecular function, GO:0003990)
- ACHE1 (Acetylcholinesterase): enables, ISS

glucose-6-phosphate dehydrogenase activity (molecular function, GO:0004345)
- ZW (Glucose-6-phosphate 1-dehydrogenase): enables, ISS

NADP+ metabolic process (biological process, GO:0006739)
- ZW: involved in, ISS

glucose 6-phosphate metabolic process (biological process, GO:0051156)
- ZW: involved in, ISS

Organism: Culex pipiens
